Organism: Mus musculus
Source: Alliance of Genome Resources curated wild-type expression
Aspect: anatomical structure

Genes expressed here (1):
- Gli1 (GLI-Kruppel family member GLI1): (TS24, RNA in situ) PMID:9486541

Structure: radio-carpal joint
Identifier: EMAPA:19205
Parent terms: is a forelimb joint
